MIR124-1HG (MIR124-1 host gene)
Homo sapiens, LncTarD

Positively regulated targets (1):
- DDIT3 (DNA damage inducible transcript 3): Cancer, ceRNA(miR-185-5p), cell differentiation(+);cell viability(+); PMID 33133086
